GO term: ATP transport
Species: Canis lupus familiaris
Database: Gene Ontology annotations
Description: The directed movement of ATP, adenosine triphosphate, into, out of or within a cell, or between cells, by means of some agent such as a transporter or pore.
Identifier: GO:0015867
Parent terms: is a purine ribonucleotide transport; is a adenine nucleotide transport
Child terms with annotated genes: ATP export (6); mitochondrial ATP transmembrane transport (8)
Aspect: biological process
Evidence codes: IBA biological aspect of ancestor; IEA electronic annotation

Genes annotated directly (1):
- SLC17A9 (solute carrier family 17 member 9): involved in, IBA; IEA

Genes annotated directly: involved in, IEA (8):
- ABCC6 (ATP binding cassette subfamily C member 6)
- CALHM1 (calcium homeostasis modulator 1)
- CALHM3 (calcium homeostasis modulator 3)
- PANX1 (pannexin 1)
- SLC25A17 (solute carrier family 25 member 17)
- SLC25A41 (solute carrier family 25 member 41)
- SLC25A42 (solute carrier family 25 member 42)
- SLC35B1 (solute carrier family 35 member B1)

Further genes annotated to more specific terms (10):
- A0A8I3Q5C3
- CALHM4 (calcium homeostasis modulator family member 4)
- CALHM5 (calcium homeostasis modulator family member 5)
- CALHM6 (calcium homeostasis modulator family member 6)
- LOC490131 (calcium-binding mitochondrial carrier protein SCaMC-1-like)
- SLC25A23 (solute carrier family 25 member 23)
- SLC25A31 (solute carrier family 25 member 31)
- SLC25A4 (solute carrier family 25 member 4)
- SLC25A5 (solute carrier family 25 member 5)
- SLC25A6 (solute carrier family 25 member 6)
